# positive regulation of steroid hormone biosynthetic process

Organism: Mus musculus
Source: Gene Ontology annotations
Aspect: biological process
Evidence codes: IEA electronic annotation; ISO sequence orthology

Any process that increases the frequency, rate or extent of the chemical reactions and pathways resulting in the formation of steroid hormones,compounds with a 1, 2, cyclopentanoperhydrophenanthrene nucleus that act as hormones.

Genes annotated directly (2):
- Gh (growth hormone): involved in, ISO; IEA
- Por (cytochrome p450 oxidoreductase): involved in, ISO; IEA

Genes annotated directly: involved in, ISO (4):
Cyp17a1, Igf1, Igf1r, Igf2

Further genes annotated to more specific terms (6):
Mc2r, Wnt4, Pomc, Bmp6, Nr5a2, Dab2

Identifier: GO:0090031
Parent terms: is a positive regulation of steroid biosynthetic process; is a positive regulation of hormone biosynthetic process; is a regulation of steroid hormone biosynthetic process
Child terms with annotated genes: positive regulation of glucocorticoid biosynthetic process (4); positive regulation of aldosterone biosynthetic process (3)
